Organism: Homo sapiens
Source: miEAA, miRTarBase mature

microRNAs (2):
hsa-miR-16-5p, hsa-miR-1-3p

microRNA set: HSD17B8
